Organism: Caenorhabditis elegans
Source: Alliance of Genome Resources disease annotations
Evidence codes: IEA electronic annotation

Associated genes (1):
- tbc-7 (Rab-GAP TBC domain-containing protein;TLDc domain-containing protein): implicated via orthology, IEA based on TBC1D24 (Hsa), sky (Dme)

Disease: DOORS syndrome
A syndrome characterized by sensorineural deafness, onychodystrophy, osteodystrophy, seizures, and intellectual disability that has material basis in homozygous or compound heterozygous mutation in the TBC1D24 gene on chromosome 16p13.3.
Identifier: DOID:0111627
Synonyms: autosomal recessive deafness-onychodystrophy syndrome; brachydactyly due to absence of distal phalanges; deafness, onychodystrophy, osteodystrophy, and mental retardation syndrome; deafness, onychodystrophy, osteodystrophy, impaired intellectual development, and seizures syndrome; deafness-onychodystrophy-osteodystrophy-intellectual disability-seizures syndrome; deafness-onychodystrophy-osteodystrophy-intellectual disability syndrome
Parent terms: is a autosomal recessive disease; is a sensorineural hearing loss; is a intellectual disability; is a syndrome; is a Malformed Nails; is a Congenital Hand Deformities; is a Craniofacial Abnormalities
